Organism: Danio rerio
Source: Gene Ontology annotations
Aspect: biological process
Evidence codes: IBA biological aspect of ancestor; IEA electronic annotation

Genes annotated directly (2):
- slc31a2 (solute carrier family 31 member 2): involved in, IEA
- slc31a1 (solute carrier family 31 member 1): involved in, IEA; IBA

Further genes annotated to more specific terms (1):
- atp7b (ATPase copper transporting beta)

GO term: copper ion transmembrane transport
The directed movement of copper cation across a membrane.
Identifier: GO:0035434
Synonyms: copper cation transmembrane transport; copper ion membrane transport
Parent terms: is a copper ion transport; is a monoatomic cation transmembrane transport
Child terms with annotated genes: copper ion export (1)
